Organism: Homo sapiens
Source: ChEA3 tissue library, upper GI
Content: genes co-expressed with the factor in samples of this tissue

Co-expressed genes (300):
CTD-2545M3.6, GOLGA8N, HOXA6, GCNT7, RPL21P10, CTD-2272G21.2, RPL7P20, RP11-697E2.6, TRPC3, MRPS17P1, RP11-317G22.2, SNRPCP8, RP11-200A13.2, H2BC27P, DUTP8, NMD3P1, TLE1P1, PKMP3, RP11-402J6.3, RP11-463O9.1, CTD-3035D6.1, HNRNPCP6, AC026150.6, PSMA2P3, LAMC3,
RPL35AP35, RPL39P36, RP1-66C13.4, STARD6, RP11-498D10.8, SNRPCP17, MAP7D3, RP11-179D22.1, GSTA11P, HMGN1P20, UBTFL8, CTRC, GEMIN8P3, RSL24D1P6, DBF4, OR7E66P, EIF2S3B, DNAJB1, RP11-548N1.1, C14orf39, RP11-522B15.1, BAAT, PLK5, RP11-160H12.3, RP3-477M7.5,
NIFKP1, AP000721.4, RPL26P31, OR7E129P, RP3-432I18.1, AP000857.2, ZBED8, RP11-7F18.1, UBA52P7, SETP17, EIF3LP2, RP3-425C14.6, STEAP1B, RP11-432M8.18, PXDNL, RPL7P11, SMLR1, TFPI2, WASH2P, SMTNL2, LEP, RPS2P1, DDX18P1, LZTS1, RP4-800M22.4,
LSM3, NPPC, DUXA, EQTN, RPL36AP51, RP11-313M3.1, IGHVII-44-3, CIMAP1C, RP11-1134I14.2, TMEM192, RP11-490K7.4, HMGN1P18, NCAPG, COL16A1, MFSD8, INHBE, OR7E121P, RP11-1070B7.1, DCAF12L2, RPL29P30, TAS2R18P, RPL22P22, SNX24, RP11-713H12.2, RP11-12A2.1,
RP11-144C15.2, KCNS2, RP11-145E5.5, EFCAB6, FKBPL, OR4K2, SPDYE21, RPL30P15, GP5, GABPA, ST6GALNAC3, RP11-507M3.1, UTP11, SLC25A30, HOXA3, RERG, ZP3, HNRNPA1P3, SH3GL3, TMEM119, SPDYE12, POP4, RPL22, POMT2, SIX2,
EVL, PABPC4L, WASF4P, RP11-724O16.1, RP11-404P21.8, RP11-849H4.2, ZFP37, SMCO3, RPL18P11, LETM2, SRSF3, PCCA, E2F7, ZNRD2, RP11-109P14.8, UBE2T, RPL22P19, RPL31P11, RPL6P25, RPL31, LA16C-3G11.7, CDH12P1, CDH12P3, RP11-974F13, ABCG2,
TNFRSF6B, HSP90AA2P, BRCA2, RP11-325P15.2, HRH4, HSPB1P1, TMEM221, INKA1, RPL23P2, SSX5, TRAPPC2B, RPL15P18, RP11-974F13.1, CASC3, CTD-2503O16.1, RUMY4, DRD5, AC107081.1, SLC47A1, ARHGAP19, RP11-844G16.1, SIGLECL1, RPL12P36, ALG9, TCF19,
ALG1L13P, CTD-2587H24.1, RPL9P32, RPS4XP9, C10orf88, PAG1, CENPC, ZNF625-ZNF20, HCAR1, DPY30, RP11-254A17.1, HAUS8, ADGRV1, RP11-240E2.2, SRP72, RPL12P12, RPSAP21, RPS5P2, RGPD2, RACGAP1, WNT9B, AL360294.1, TGS1, DYNAP, RP11-242C24.2,
DNAAF1, INPP5B, RP11-407P18.1, RPL23AP65, PCDHB18P, THUMPD2, ATP5PBP1, ASCC1, TOX3, HOGA1, CDH8, SLC19A4P, ZNF736P9Y, CDH12P4, AC006026.1, GVINP1, AC016549.1, CTD-2542C24.2, CDC16, LRRC17, SH2D6, RP11-23E10.4, H4C3, FAUP1, RPL4P2,
OXR1, RARS2, TMEM174, IFFO1, ZNF16, LIG1, ZWINT, KATNBL1P6, RPL29P2, ENPP3, TSHZ3, RP11-175P19.2, SRSF7, PROM1, SEC63P1, RAB6D, NPM1P52, UBBP4, HSPE1P25, GAPDHP60, HNF1B, CNTNAP5, GMNN, SYS1, CIB4,
RSPH10B, TMEM190, PURG, RP11-229A12.2, NUP210L, AC125232.1, NEK5, RP5-864K19.6, ADGB, AC068724.1, RP11-481N16.1, LY96, CTD-2514C3.1, ELOCP33, ZNF859P, BEST4, ATP6V0E1P1, PXK, PSRC1, GRM6, LSM12P1, LRRC3B, TCF21, METTL25, TVP23BP1,
CLEC3B, ELOCP19, PTRH1, COL9A1, RPL10AP2, DNAH7, RP11-768G7.1, RPS27AP3, NIT1, ARL13B, IFT57, ADAMTSL5, SULT1C5P, COIL, CES4A, LRRIQ1, RPL7P36, EFHC1, PSENEN, RPL11, ZNF665, OSGEP, AC026348.1, RP11-80I15.1, NCF1

Transcription factor: ZNF695 (zinc finger protein 695)
